endometrial adenocarcinoma
Rattus norvegicus, Rat Genome Database disease ontology annotations

An endometrial carcinoma that derives from epithelial cells of glandular origin.

Identifier: DOID:2870
Synonyms: adenocarcinoma of endometrium; adenocarcinoma of the endometrium; adenocarcinoma of uterus; EEC; endometrial adenoacanthoma; endometrial endometrioid adenocarcinoma
Parent terms: is a adenocarcinoma; is a Endometrioid Carcinomas
Child terms with annotated genes: endometrial serous adenocarcinoma (2)
Evidence codes: IAGP association of genotype and phenotype; IEP expression pattern; ISO sequence orthology

Genes annotated directly (21):
- Rrm2 (ribonucleotide reductase regulatory subunit M2): IAGP PMID:15942940
- Bet1l (Bet1 golgi vesicular membrane trafficking protein-like): disease progression, ISO PMID:28654152
- Tp53 (tumor protein p53): ISO PMID:1540970 | disease progression, ISO PMID:1540970
- Angpt1 (angiopoietin 1): ISO PMID:17295646
- Pten (phosphatase and tensin homolog): ameliorates, ISO PMID:32843721
- Mapk1 (mitogen activated protein kinase 1): ISO PMID:14760076 | treatment, ISO PMID:23402905
- Ebag9 (estrogen receptor binding site associated antigen 9): ISO PMID:16112719
- Ptges (prostaglandin E synthase): ISO PMID:11592775
- Irf1 (interferon regulatory factor 1): IAGP PMID:19075038
- Tsg101 (tumor susceptibility 101): ISO PMID:10027311
- Foxo3 (forkhead box O3): severity, ISO PMID:26045339
- Angpt2 (angiopoietin 2): ISO PMID:17295646
- Axin2 (axin 2): ISO PMID:11940574
- Arid1a (AT-rich interaction domain 1A): treatment, ISO PMID:21900401
- Mapk3 (mitogen activated protein kinase 3): ISO PMID:14760076 | treatment, ISO PMID:23402905
- Pdcd10 (programmed cell death 10): disease progression, ISO PMID:32186778
- Gpx3 (glutathione peroxidase 3): IEP PMID:19426485
- Kras (KRAS proto-oncogene, GTPase): IAGP PMID:10775052
- Pik3r1 (phosphoinositide-3-kinase regulatory subunit 1): ISO PMID:21478295
- Cd55 (CD55 molecule (Cromer blood group)): ISO PMID:11506079
- Tgfbr3 (transforming growth factor beta receptor 3): ISO PMID:15745937

Shown not to apply (1):
- Jun (Jun proto-oncogene, AP-1 transcription factor subunit): no association, ISO PMID:10684716

Further genes annotated to more specific terms (2):
- Brca2 (BRCA2, DNA repair associated)
- Msh6 (mutS homolog 6)
